Gene group: Signal regulatory proteins (SIRP)
Species: Homo sapiens
Database: HGNC gene groups
Description: References: PMID:16691243.
Identifier: HGNC group 747

Members (6):
- SIRPA (signal regulatory protein alpha)
- SIRPB1 (signal regulatory protein beta 1)
- SIRPB2 (signal regulatory protein beta 2)
- SIRPB3P (signal regulatory protein beta 3, pseudogene)
- SIRPD (signal regulatory protein delta)
- SIRPG (signal regulatory protein gamma)
